Gene set: Glycerolipid metabolism
Species: Saccharomyces cerevisiae
Database: YeastEnrichr library KEGG 2019
Set type: genes taking part in a curated pathway

Genes (28):
- ADH6 (NADP-dependent alcohol dehydrogenase)
- ADH7 (NADP-dependent alcohol dehydrogenase)
- ALD4 (aldehyde dehydrogenase (NADP(+)) ALD4)
- ALD5 (aldehyde dehydrogenase (NAD(P)(+)) ALD5)
- ALD6 (aldehyde dehydrogenase (NADP(+)) ALD6)
- ALE1 (lysophospholipid acyltransferase)
- ATG15 (triglyceride lipase ATG15)
- DAK1 (dihydroxyacetone kinase)
- DAK2 (dihydroxyacetone kinase)
- DGA1 (diacylglycerol O-acyltransferase)
- DPP1 (bifunctional diacylglycerol diphosphate phosphatase/phosphatidate phosphatase)
- GCY1 (glycerol 2-dehydrogenase (NADP(+)) GCY1)
- GPP1 (glycerol-1-phosphatase GPP1)
- GPP2 (glycerol-1-phosphatase GPP2)
- GPT2 (bifunctional glycerol-3-phosphate/glycerone-phosphate O-acyltransferase GPT2)
- GUT1 (glycerol kinase)
- HFD1 (hexadecenal dehydrogenase)
- LOA1 (lysophosphatidic acid acyltransferase LOA1)
- LPP1 (phosphatidate phosphatase LPP1)
- LRO1 (phospholipid:diacylglycerol acyltransferase)
- PAH1 (phosphatidate phosphatase PAH1)
- SCT1 (bifunctional glycerol-3-phosphate/glycerone-phosphate O-acyltransferase SCT1)
- SLC1 (1-acylglycerol-3-phosphate O-acyltransferase SLC1)
- TDA10 (putative ATP-dependent kinase)
- TGL2 (triglyceride lipase)
- TGL3 (bifunctional triglyceride lipase/lysophosphatidylethanolamine acyltransferase)
- TGL4 (triacylglycerol lipase)
- YJU3 (acylglycerol lipase)
